microtubule cytoskeleton organization involved in mitosis
Gallus gallus, Gene Ontology annotations

Any microtubule cytoskeleton organization that is involved in mitosis.

Identifier: GO:1902850
Synonyms: microtubule cytoskeleton organisation involved in mitosis; microtubule dynamics involved in mitosis
Parent terms: is a microtubule cytoskeleton organization; is a mitotic cell cycle process
Child terms with annotated genes: mitotic spindle organization (66); establishment of mitotic spindle localization (25)
Aspect: biological process
Evidence codes: IEA electronic annotation

Genes annotated directly (3):
- CCDC66 (coiled-coil domain containing 66): involved in, IEA
- SETD2 (SET domain containing 2): involved in, IEA
- TACC3 (transforming acidic coiled-coil containing protein 3): involved in, IEA

Further genes annotated to more specific terms (86):
- AAAS (aladin WD repeat nucleoporin)
- ABRAXAS1 (abraxas 1, BRCA1 A complex subunit)
- ABRAXAS2 (abraxas 2, BRISC complex subunit)
- ANKFN1 (ankyrin repeat and fibronectin type III domain containing 1)
- ANKFN1L (ankyrin repeat and fibronectin type-III domain-containing 1-like)
- ARHGEF10 (Rho guanine nucleotide exchange factor 10)
- AURKB (aurora kinase B)
- BCCIP (BRCA2 and CDKN1A interacting protein)
- BIRC5 (baculoviral IAP repeat containing 5)
- CCDC61 (coiled-coil domain containing 61)
- CDK5RAP2 (CDK5 regulatory subunit associated protein 2)
- CENPA (centromere protein A)
- CENPE (centromere protein E)
- CENPH (centromere protein H)
- CEP126 (centrosomal protein 126)
- CEP192 (centrosomal protein 192)
- CEP57 (centrosomal protein 57)
- CFAP100 (cilia and flagella associated protein 100)
- CLASP2 (cytoplasmic linker associated protein 2)
- DCTN1 (dynactin subunit 1)
- DCTN2 (dynactin subunit 2)
- DCTN6 (dynactin subunit 6)
- DLGAP5 (DLG associated protein)
- DYNC1H1 (dynein cytoplasmic 1 heavy chain 1)
- EFHC1 (EF-hand domain containing 1)
- ENKD1 (enkurin domain containing 1)
- FAM110A (family with sequence similarity 110 member A)
- GJA1 (gap junction protein alpha 1)
- GPSM1 (G protein signaling modulator 1)
- GPSM2 (G protein signaling modulator 2)
- HDAC3 (histone deacetylase 3)
- HTT (huntingtin)
- ILK (integrin linked kinase)
- ITGB1 (integrin subunit beta 1)
- KIF11 (kinesin family member 11)
- KIF12 (kinesin family member 12)
- KIF20B (kinesin family member 20B)
- KIF23 (kinesin family member 23)
- KIF2A (kinesin heavy chain member 2A)
- KIF4B (kinesin family member 4B)
- LOC429032 (rac GTPase-activating protein 1-like)
- LOC768589 (baculoviral IAP repeat-containing protein 5.1-like)
- LSM14A (LSM14A, mRNA processing body assembly factor)
- MAP10 (microtubule associated protein 10)
- MAP1S (microtubule associated protein 1S)
- MAPRE1 (microtubule associated protein RP/EB family member 1)
- MZT1 (mitotic spindle organizing protein 1)
- NDC80 (NDC80, kinetochore complex component)
- NDE1 (nudE neurodevelopment protein 1)
- NDEL1 (nudE neurodevelopment protein 1 like 1)
- NSFL1C (NSFL1 cofactor)
- NUDC (nuclear distribution C, dynein complex regulator)
- NUF2 (NUF2, NDC80 kinetochore complex component)
- NUMA1 (nuclear mitotic apparatus protein 1)
- NUSAP1 (nucleolar and spindle associated protein 1)
- PAFAH1B1 (platelet activating factor acetylhydrolase 1b regulatory subunit 1)
- PCNT (pericentrin)
- PIBF1 (progesterone immunomodulatory binding factor 1)
- PKHD1 (polycystic kidney and hepatic disease 1 (autosomal recessive))
- PLK1 (polo like kinase 1)
- PLK2 (polo like kinase 2)
- PLK3 (polo like kinase 3)
- PRC1 (protein regulator of cytokinesis 1)
- PRICKLE1 (prickle planar cell polarity protein 1)
- PTPA (protein phosphatase 2 phosphatase activator)
- RAB11A (RAB11A, member RAS oncogene family)
- RACGAP1 (Rac GTPase activating protein 1)
- RCC1 (regulator of chromosome condensation 1)
- SBDS (SBDS ribosome maturation factor)
- SMC3 (structural maintenance of chromosomes 3)
- SPAST (spastin)
- SPATA5L1 (spermatogenesis associated 5 like 1)
- SPC25 (SPC25, NDC80 kinetochore complex component)
- SPDL1 (spindle apparatus coiled-coil protein 1)
- SPICE1 (spindle and centriole associated protein 1)
- STAG2 (stromal antigen 2)
- STIL (SCL/TAL1 interrupting locus)
- TACC1 (transforming acidic coiled-coil containing protein 1)
- TACC2 (transforming acidic coiled-coil containing protein 2)
- TBCE (tubulin folding cofactor E)
- TPX2 (TPX2, microtubule nucleation factor)
- UBXN2B (UBX domain protein 2B)
- UHRF1 (ubiquitin like with PHD and ring finger domains 1)
- VCP (valosin containing protein)
- WRAP73 (WD repeat containing, antisense to TP73)
- ZNF207 (zinc finger protein 207)
